GO term: colicin transmembrane transporter activity
Species: Pseudomonas aeruginosa PAO1
Database: Gene Ontology annotations
Description: Enables the transfer of a colicin from one side of a membrane to the other. Colicins are a group of antibiotics produced by E. coli and related species that are encoded by a group of naturally occurring plasmids, e.g. Col E1.
Identifier: GO:0042912
Parent terms: is a bacteriocin transmembrane transporter activity
Aspect: molecular function
Evidence codes: IBA biological aspect of ancestor

Genes annotated directly (1):
- pfeA (ferric enterobactin receptor): enables, IBA
